# PMC9538974-JCB 202111137 TableS3.xlsx-AD16 EX527 Down Genes GO BP-Unnamed 51

Organism: Homo sapiens
Source: Enrichr library Rummagene signatures
Set type: gene sets mined from supplementary tables of open-access papers
Resource: https://rummagene.com/

Labelled down (19):
ACVR1C CAT COL5A3 DKK1 GPR173 HMGCR HPD IGFBP7 JAM2 PDCD4 PDE3B PTN RAMP2 SCP2 SCUBE1 SERPINF1 SHOX2 SRSF6 THEM4

Study: PMC9538974
